# coronary sinus valve morphogenesis (GO:0003182)

Organism: Rattus norvegicus
Source: miEAA, GO Annotations indirect mature

microRNAs (2):
rno-miR-34a-3p rno-miR-34a-5p
